prothoracic tarsal segment
Drosophila melanogaster, FlyBase phenotype annotations (phenotypic class, or the anatomical structure affected)

Tarsal segment of the adult prothoracic leg.

Identifier: FBbt:00004668
Parent terms: is a tarsal segment; part of prothoracic tarsus
Child terms with annotated genes: prothoracic tarsal bristle (2); prothoracic metatarsus (81); prothoracic tarsal segment 2 (8); prothoracic tarsal segment 3 (3); prothoracic tarsal segment 4 (3); prothoracic tarsal segment 5 (3); prothoracic leg tarsal taste bristle (1)

Genes whose perturbation gives this phenotype (9):
- Cdk8 (Cyclin-dependent kinase 8): Cdk8<K185> (somatic clone) PMID:17290221
- CycC (Cyclin C): CycC<Y5> (somatic clone) PMID:17290221
- en (engrailed): en<1> (posterior) PMID:13777229
- kto (kohtalo): kto<T241> (somatic clone) PMID:17290221
- l(2)gd1 (lethal (2) giant discs 1): l(2)gd1<3> (pharate adult stage) PMID:7781886
- lin (lines): lin<G2> (cell autonomous, somatic clone) PMID:19324031
- pb (proboscipedia): pb<hs.PP> PMID:9362475; pb<Q50K.hs> (heat sensitive) PMID:9362475
- skd (skuld): skd<T606> (somatic clone) PMID:17290221
- ss (spineless): ss<a40aw> PMID:9449463

Further genes annotated to more specific terms (80):
- Pcl (Polycomblike)
- thic (thickened aristae)
- cos (costa)
- mxc (multi sex combs)
- coro (Coronin)
- pfy (puffy)
- Antp (Antennapedia)
- Asx (Additional sex combs)
- ph-p (polyhomeotic proximal)
- por (porcupine)
- tkv (thickveins)
- E(z) (Enhancer of zeste)
- crm (cramped)
- U2af38 (U2 small nuclear riboprotein auxiliary factor 38)
- HDAC1 (Histone deacetylase 1)
- ovo (ovo)
- M(3)80 (Minute (3) 80)
- bab1 (bric a brac 1)
- fd96Ca (forkhead domain 96Ca)
- Ir56b (Ionotropic receptor 56b)
- lolal (lola like)
- Trl (Trithorax-like)
- His3
- qm (quemao)
- tra (transformer)
- tra2 (transformer 2)
- Dipr (Distal into proximal)
- Gug (Grunge)
- prt (portabella)
- KG01932
- Pka-C1 (Protein kinase, cAMP-dependent, catalytic subunit 1)
- dachs (dachs)
- Delta (delta)
- wapl (wings apart-like)
- l(2)28Aa (lethal (2) 28Aa)
- Su(var)3-7 (Suppressor of variegation 3-7)
- dpp (decapentaplegic)
- Polr2A (RNA polymerase II subunit A)
- Sce (Sex combs extra)
- Sp1 (Sp1)
- her (hermaphrodite)
- put (punt)
- trx (trithorax)
- dac (dachshund)
- ptc (patched)
- y (yellow)
- rn (rotund)
- cg (combgap)
- bab2 (bric a brac 2)
- wg (wingless)
- Scr (Sex combs reduced)
- Sxl (Sex lethal)
- hfp (half pint)
- ph-d (polyhomeotic distal)
- ix (intersex)
- esc (extra sexcombs)
- kis (kismet)
- RpL15 (Ribosomal protein L15)
- Hcf (Host cell factor)
- gpp (grappa)
- sx (sexcombless)
- Dll (Distal-less)
- mor (moira)
- RasGAP1 (Ras GTPase activating protein 1)
- PCNA (Proliferating cell nuclear antigen)
- pygo (pygopus)
- eff (effete)
- ex (expanded)
- klu (klumpfuss)
- Scm (Sex comb on midleg)
- vtd (verthandi)
- scd (sex combs distal)
- Psc (Posterior sex combs)
- noi (noisette)
- 5-SZ-3716
- Dsp1 (Dorsal switch protein 1)
- Pc (Polycomb)
- corto (corto)
- sno (strawberry notch)
- dsx (doublesex)
